# protein activation cascade

Organism: Homo sapiens
Source: Harmonizome dataset GO Biological Process Annotations 2015
Set type: biological process

A response to a stimulus that consists of a sequential series of modifications to a set of proteins where the product of one reaction acts catalytically in the following reaction. The magnitude of the response is typically amplified at each successive step in the cascade. Modifications typically include proteolysis or covalent modification, and may also include binding events. (Gene Ontology, GO_0072376)

Genes (63):
A2M, APOH, C1QA, C1QB, C1QBP, C1QC, C1R, C1RL, C1S, C2, C3, C4BPA, C4BPB, C5, C6, C7, C8A, C8B, C8G, C9, CD46, CD55, CFB, CFD, CFH,
CFHR1, CFHR5, CFI, CFP, CLU, CR1, CR2, CRP, F10, F11, F12, F2, F3, F7, F8, F9, FCN1, FCN2, FCN3, FGA, GP1BA, GP1BB, GP5, GP9, KLKB1,
KNG1, KRT1, MASP1, MASP2, MBL2, MVP, PRCP, RGCC, SERPING1, SUSD4, TFPI, VSIG4, VWF

Link: http://amigo.geneontology.org/amigo/term/GO:0072376
